L-leucine:2-oxoglutarate transaminase activity
Aspergillus nidulans FGSC A4, Gene Ontology annotations

Catalysis of the reaction:L-leucine + 2-oxoglutarate = 4-methyl-2-oxopentanoate + L-glutamate.

Identifier: GO:0052654
Synonyms: L-leucine aminotransferase activity; L-leucine-2-oxoglutarate transaminase activity
Parent terms: is a branched-chain-amino-acid:2-oxoglutarate transaminase activity
Aspect: molecular function
Evidence codes: IBA biological aspect of ancestor; IEA electronic annotation

Genes annotated directly (3):
- ANIA_04323 (branched-chain amino acid aminotransferase, cytosolic): enables, IBA; IEA
- ANIA_07878 (uncharacterized protein): enables, IBA
- ANIA_05957 (branched-chain amino acid aminotransferase, cytosolic): enables, IBA; IEA
